Organism: Mus musculus (genes given as human orthologs)
Source: Harmonizome dataset MPO Gene-Phenotype Associations
Set type: phenotype
Association: gene-phenotype associations from phenotyping studies of knockout mice
Measurement: association by various assays depending on phenotype

Genes (42):
PLAT, CRH, MEN1, NPY2R, PLA2G10, APOE, RAI1, POMC, VGF, PDYN, CNR1, DLG4, NPY1R, GHR, DHCR7, WHRN, TGFB1, GTF2IRD1, SCG5, TRAF3, ATP1A1, ZEB1, WFS1, UCN2, AGTR2,
CYP11B1, UCN, SST, NPY5R, LEP, PITPNA, LEPR, DBH, MCHR1, CEBPB, GRID2, PRLHR, ADCYAP1, NR3C1, PROP1, PCMT1, DRD2

Gene list: increased circulating glucocorticoid level
greater than normal blood concentration of the corticosteroids regulating carbohydrate metabolism and exhibiting anti-inflammatory activity (Mammalian Phenotype Ontology, MP_0003367)
Link: http://www.informatics.jax.org/searches/Phat.cgi?id=MP:0003367
